spindle organization
Schizosaccharomyces pombe, Gene Ontology annotations

A process that is carried out at the cellular level which results in the assembly, arrangement of constituent parts, or disassembly of the spindle, the array of microtubules and associated molecules that forms between opposite poles of a eukaryotic cell during DNA segregation and serves to move the duplicated chromosomes apart.

Identifier: GO:0007051
Synonyms: spindle organisation
Parent terms: is a microtubule cytoskeleton organization; is a cell cycle process
Child terms with annotated genes: meiotic spindle organization (9); mitotic spindle organization (31); astral microtubule organization (4); microtubule anchoring at spindle pole body (5); spindle assembly (26); spindle disassembly (1); spindle elongation (15)
Aspect: biological process
Evidence codes: IEA electronic annotation

Genes annotated directly (2):
- dis1 (TOG/XMAP215 microtubule plus end tracking polymerase Dis1): involved in, IEA
- alp14 (microtubule polymerase alp14): involved in, IEA

Further genes annotated to more specific terms (38):
alp16, alp4, alp6, alp7, ark1, ase1, atb2, cam1, cdc31, cdc48, csi2, cut7, dam1, dhc1, gfh1, gtb1, klp2, klp5, klp6, klp9, mal3, mod21, msd1, mto1, mzt1,
nda3, nuf2, paa1, pcp1, peg1, pkl1, plo1, ppc89, spo4, spo6, wdr8, ypa1, ypa2
